Organism: Homo sapiens
Source: miEAA, GO Annotations indirect mature

microRNAs (185):
hsa-miR-509-5p, hsa-miR-643, hsa-miR-518c-5p, hsa-miR-4772-3p, hsa-miR-3116, hsa-miR-6849-3p, hsa-miR-190a-3p, hsa-miR-6856-5p, hsa-miR-660-3p, hsa-miR-548aj-5p, hsa-miR-877-3p, hsa-miR-6081, hsa-miR-6511b-5p, hsa-miR-3165, hsa-miR-3664-5p, hsa-miR-6749-5p, hsa-miR-3714, hsa-miR-6774-5p, hsa-miR-1205, hsa-miR-6893-5p, hsa-miR-4728-5p, hsa-miR-4470, hsa-miR-1267, hsa-miR-766-5p, hsa-miR-6758-5p,
hsa-miR-550a-5p, hsa-miR-6888-5p, hsa-miR-4768-5p, hsa-miR-4781-5p, hsa-miR-124-3p, hsa-miR-30b-3p, hsa-miR-4659a-5p, hsa-miR-4639-3p, hsa-miR-3064-5p, hsa-miR-3665, hsa-miR-1306-5p, hsa-miR-16-5p, hsa-miR-548x-5p, hsa-miR-363-3p, hsa-miR-378j, hsa-miR-410-3p, hsa-miR-6780a-5p, hsa-miR-6808-5p, hsa-miR-5186, hsa-miR-7151-3p, hsa-miR-3155a, hsa-miR-4736, hsa-miR-454-5p, hsa-miR-129-5p, hsa-miR-3913-5p,
hsa-miR-6890-3p, hsa-miR-4766-5p, hsa-miR-6817-3p, hsa-miR-5590-3p, hsa-miR-4284, hsa-miR-4776-3p, hsa-miR-541-3p, hsa-miR-8055, hsa-miR-6860, hsa-miR-766-3p, hsa-miR-6864-3p, hsa-miR-508-5p, hsa-miR-548at-5p, hsa-miR-6721-5p, hsa-miR-330-5p, hsa-miR-1273h-5p, hsa-miR-3122, hsa-miR-4423-5p, hsa-miR-367-5p, hsa-miR-383-3p, hsa-miR-6794-3p, hsa-miR-6799-5p, hsa-miR-744-3p, hsa-miR-4680-5p, hsa-miR-196a-3p,
hsa-miR-1285-3p, hsa-miR-4782-5p, hsa-miR-6501-5p, hsa-miR-1247-3p, hsa-miR-939-3p, hsa-miR-92a-3p, hsa-miR-4418, hsa-miR-1206, hsa-miR-3187-5p, hsa-miR-7977, hsa-miR-5704, hsa-miR-575, hsa-miR-490-3p, hsa-miR-193b-3p, hsa-miR-484, hsa-miR-30c-2-3p, hsa-miR-577, hsa-miR-6788-5p, hsa-miR-4438, hsa-miR-4502, hsa-miR-4330, hsa-miR-548g-5p, hsa-miR-654-5p, hsa-miR-6764-3p, hsa-miR-802,
hsa-miR-6512-3p, hsa-miR-6856-3p, hsa-miR-3672, hsa-miR-4717-5p, hsa-miR-548p, hsa-miR-3155b, hsa-miR-4676-5p, hsa-miR-4743-5p, hsa-miR-940, hsa-miR-6513-5p, hsa-miR-15a-3p, hsa-miR-6504-5p, hsa-miR-4722-5p, hsa-miR-887-5p, hsa-miR-550a-3-5p, hsa-miR-137-3p, hsa-miR-218-5p, hsa-miR-424-5p, hsa-miR-4457, hsa-miR-3689b-3p, hsa-miR-3613-3p, hsa-miR-4681, hsa-miR-1304-3p, hsa-miR-376a-3p, hsa-miR-6811-5p,
hsa-miR-125b-5p, hsa-miR-545-3p, hsa-miR-5590-5p, hsa-miR-376b-3p, hsa-miR-142-5p, hsa-miR-6858-3p, hsa-miR-612, hsa-miR-450a-1-3p, hsa-miR-1295b-3p, hsa-let-7d-3p, hsa-miR-4524a-3p, hsa-miR-4759, hsa-miR-2861, hsa-miR-340-5p, hsa-miR-6839-5p, hsa-miR-500a-5p, hsa-miR-3689c, hsa-miR-501-3p, hsa-miR-30c-1-3p, hsa-miR-183-5p, hsa-miR-195-5p, hsa-miR-6807-5p, hsa-miR-3689a-3p, hsa-let-7b-5p, hsa-miR-6824-3p,
hsa-miR-326, hsa-miR-6779-5p, hsa-miR-5706, hsa-let-7a-2-3p, hsa-miR-5011-5p, hsa-miR-24-3p, hsa-miR-649, hsa-miR-6838-5p, hsa-miR-320a-3p, hsa-miR-15b-5p, hsa-miR-6883-3p, hsa-miR-4428, hsa-miR-15a-5p, hsa-miR-548f-5p, hsa-let-7g-3p, hsa-miR-330-3p, hsa-miR-6720-5p, hsa-miR-6785-5p, hsa-miR-8080, hsa-miR-4456, hsa-miR-149-3p, hsa-miR-661, hsa-miR-497-5p, hsa-miR-3191-5p, hsa-miR-502-3p,
hsa-miR-6715b-3p, hsa-miR-5189-5p, hsa-miR-7106-5p, hsa-miR-509-3-5p, hsa-miR-6830-5p, hsa-miR-6883-5p, hsa-miR-4659b-5p, hsa-miR-4738-3p, hsa-miR-6077, hsa-miR-1271-3p

microRNA set: U7 snRNP (GO:0005683)
